# SAP130

Organism: Homo sapiens
Source: miEAA, NPInter mature

microRNAs (3):
- hsa-miR-1976
- hsa-miR-2115-3p
- hsa-miR-670-3p
